aplasia
Homo sapiens, Harmonizome dataset GeneRIF Biological Term Annotations

Set type: biological term
Association: gene-biological term associations from literature-supported statements describing functions of genes
Measurement: association by literature curation

Genes (22):
ATOH1 BIRC5 CFTR CYP26A1 CYP26C1 FGF10 FGF3 GALT GLI1 H19 HESX1 HLA-DQB1 HLA-DRB1 ITGB4 LHX1 RET SHOX SRP72 TBX6 TERT TSPY1 ZEB2
